Organism: Dictyostelium discoideum
Source: Gene Ontology annotations
Aspect: molecular function
Evidence codes: IBA biological aspect of ancestor; IEA electronic annotation

Genes annotated directly (4):
- DDB_G0269722 (hypothetical protein): enables, IEA; IBA
- DDB_G0275919 (hypothetical protein): enables, IBA
- DDB_G0277479 (hypothetical protein): enables, IBA
- fsjC: enables, IBA

Further genes annotated to more specific terms (1):
- DDB_G0283949 (hypothetical protein)

GO term: rRNA (guanine) methyltransferase activity
Catalysis of the reaction: S-adenosyl-L-methionine + rRNA = S-adenosyl-L-homocysteine + rRNA containing methylguanine.
Identifier: GO:0016435
Parent terms: is a rRNA methyltransferase activity
Child terms with annotated genes: rRNA (guanine-N2-)-methyltransferase activity (1)
